Set: Wiskott Aldrich syndrome
Species: Homo sapiens
Database: Enrichr library Rare Diseases AutoRIF ARCHS4 Predictions
Set type: genes associated with a disease
Resource: https://amp.pharm.mssm.edu/geneshot/

Genes (200):
FERMT3, MGAT1, TRIM25, MYD88, IRF5, TEP1, WIPF1, ELF4, SIPA1, ARHGAP45, ADAM8, THEMIS2, LGALS9, CD68, ADCY7, CYTH1, CSF2RB, KLF13, CDC42SE1, APOBR, RELT, CCDC88B, ARAP1, RIN3, GBP2,
NRROS, ARHGAP4, IL6R, SELPLG, VSIR, OSCAR, ARPC1B, NFAM1, HCK, HLA-E, TBXAS1, DOCK8, EHBP1L1, SBNO2, AP5B1, MAPKAPK2, DOCK2, ARHGEF2, APBB1IP, ITGAX, RASGRP2, AOAH, NCF1C, STXBP2, ISY1-RAB43,
PLCB2, SPI1, PPP1R18, LRRC25, CYTH4, RNF166, AMPD3, MSN, PLEKHO2, PTPN6, PTPRC, CSK, CORO7, VASP, TNFAIP2, UNC93B1, TLR2, TRAF1, TYK2, ANXA11, NCKAP1L, RPS6KA1, STAT5B, RAPGEF1, C5AR1,
RAB35, ARHGAP9, PIK3CD, PTAFR, CORO1A, MAN2B1, IL17RA, SUN2, RASA3, GPSM3, PRKCD, TNFRSF1B, LITAF, HCLS1, IL10RA, ARHGEF1, CD4, RUNX3, GRK6, TMC6, AKNA, ARHGAP25, CYBA, EVI2B, KCNAB2,
HLA-B, EHD1, HLA-A, GRK2, ARHGAP27, NCF1, PARVG, NINJ1, SIGLEC9, MPEG1, ARHGAP30, LYN, RHOG, DENND1C, WAS, MYO9B, PPM1M, SH3BP1, LCP1, NOD2, LRCH4, STX11, RASAL3, PTK2B, CCR5,
TGFB1, GMIP, NCF1B, FMNL1, RAC2, MOB3A, RNF19B, COTL1, STAT5A, RASSF5, SQOR, ELL, IL4R, TLN1, CYBB, PLEKHO1, CAPZB, STK40, PTPRJ, PIK3AP1, NFKB1, TNFRSF14, TNIP1, MYO1F, SASH3,
UNC13D, NCF2, MYO1G, RELB, BCL3, GRN, NCF4, SIRPA, SHKBP1, ADORA2A, NPL, LCP2, NADK, TLR8, STAT6, LILRB3, LSP1, TMEM127, CTSS, SMAP2, ADA2, TAP1, NFKB2, ADGRE2, ARRB2,
SLC15A3, CHST11, TYMP, CTSZ, VAV1, CCR1, PIK3R5, IRF1, GNAI2, IKZF1, CD53, OGFR, EFHD2, FGR, NBEAL2, PILRA, LAPTM5, ITGAM, NLRC5, TMC8, EMILIN2, LILRB2, ADGRE5, TCIRG1, ETS1
